Organism: Homo sapiens
Source: Harmonizome dataset DisGeNET Gene-Disease Associations
Set type: disease
Association: gene-disease associations curated from genetic association studies
Measurement: genetic association by data aggregation from genome-wide association and other genetic association studies

Genes (7):
- TNFRSF8 (TNF receptor superfamily member 8)
- CCL5 (C-C motif chemokine ligand 5)
- HLA-DRB1 (major histocompatibility complex, class II, DR beta 1)
- SERPINH1 (serpin family H member 1)
- ENO1 (enolase 1)
- PCNA (proliferating cell nuclear antigen)
- TNF (tumor necrosis factor)

Set: Collagen-Vascular Disease
Link: https://www.disgenet.org/browser/0/1/0/C0262428
